Gene list: regulation of cAMP/PKA signal transduction
Species: Homo sapiens
Database: Harmonizome dataset GO Biological Process Annotations 2025
Link: http://amigo.geneontology.org/amigo/term/GO:0141161
Set type: biological process
Association: gene-biological process associations from curated gene annotations
Measurement: association by literature curation

Genes (15):
- ADIPOQ (adiponectin, C1Q and collagen domain containing)
- ADRB2 (adrenoceptor beta 2)
- AKAP6 (A-kinase anchoring protein 6)
- APP (amyloid beta precursor protein)
- CALCR (calcitonin receptor)
- IAPP (islet amyloid polypeptide)
- LRRK2 (leucine rich repeat kinase 2)
- MC1R (melanocortin 1 receptor)
- PKIA (cAMP-dependent protein kinase inhibitor alpha)
- PRKAR1A (protein kinase cAMP-dependent type I regulatory subunit alpha)
- PRKAR1B (protein kinase cAMP-dependent type I regulatory subunit beta)
- PRKAR2A (protein kinase cAMP-dependent type II regulatory subunit alpha)
- PRKAR2B (protein kinase cAMP-dependent type II regulatory subunit beta)
- RAMP3 (receptor activity modifying protein 3)
- S100A9 (S100 calcium binding protein A9)
